Saposin-like
Homo sapiens, Harmonizome dataset InterPro Predicted Protein Domain Annotations

Link: https://www.ebi.ac.uk/interpro/entry/IPR011001
Set type: protein domain
Association: protein-protein domain associations by sequence similarity to domain signatures
Measurement: association by computational motif search

Genes (7):
AOAH PSAPL1 SMPD1 SFTPB MANF GNLY PSAP
